# Osteogenesis Imperfecta

Organism: Homo sapiens
Source: DisGeNET, all sources
Class: Disease or Syndrome; Congenital Abnormality

Score 0.3 or more (15):
- COL1A1 (collagen type I alpha 1 chain)
- COL1A2 (collagen type I alpha 2 chain)
- SERPINF1 (serpin family F member 1)
- CRTAP (cartilage associated protein)
- P3H1 (prolyl 3-hydroxylase 1)
- SPARC (secreted protein acidic and cysteine rich)
- WNT1 (Wnt family member 1)
- TMEM38B (transmembrane protein 38B)
- PLOD2 (procollagen-lysine,2-oxoglutarate 5-dioxygenase 2)
- P4HB (prolyl 4-hydroxylase subunit beta)
- MESD (mesoderm development LRP chaperone)
- SERPINH1 (serpin family H member 1)
- PPIB (peptidylprolyl isomerase B)
- TENT5A (terminal nucleotidyltransferase 5A)
- TAPT1 (transmembrane anterior posterior transformation 1)

Score 0.1 to 0.3 (7):
- SMAD4 (SMAD family member 4)
- SMPD3 (sphingomyelin phosphodiesterase 3)
- SUCO (SUN domain containing ossification factor)
- CREB3L1 (cAMP responsive element binding protein 3 like 1)
- BMP1 (bone morphogenetic protein 1)
- FKBP10 (FKBP prolyl isomerase 10)
- IFITM5 (interferon induced transmembrane protein 5)

Score below 0.1, mostly text-mined (68):
SOST, PPP1R2C, BGLAP, DMD, ACVR2B, GH1, BEST1, FGFR3, SEC24D, PNPLA2, COX8A, DCN, LRP5, PLS3, TLL1, AGA2, ACTB, ALPL, BAAT, BGN, TSPO, KRIT1, CD38, CD44, CHRM3,
COL3A1, COL5A1, CSF2, DLX3, FN1, MSTN, TNC, IGF1, LAMC2, LOX, LRP6, MT-CO2, PPP1CB, PTH, PTGS2, RNASE1, SRSF2, SLC6A2, TNXB, TSC1, TSHR, CXCR4, TNFSF11, EIF2AK3, GPATCH8,
WWTR1, PADI1, EFEMP2, MBTPS2, PLA1A, NBAS, MED18, PDIA2, SP7, GPR180, MIR145, MIR29B1, MIR29B2, TRAP, LINC01672, MTCO2P12, IK, LOC107984355

UMLS: C0029434
